Relations of Homo sapiens CELA1 in curated interaction databases, through Pathway Commons

CELA1 interacts with A2M (HPRD) [PMID 6153632]; BCOR (IntAct/BioGRID) [PMID 28514442, 33961781]; CCT2 (IntAct/BioGRID) [PMID 28514442]; CEP164 (IntAct/BioGRID) [PMID 28514442, 33961781]; CSN2 (HPRD) [PMID 9187653]; DISC1 (IntAct/BioGRID) [PMID 28514442]; EIF4E2 (IntAct/BioGRID) [PMID 28514442]; GLI3 (IntAct/BioGRID) [PMID 28514442, 33961781]; HDAC3 (IntAct/BioGRID) [PMID 28514442, 33961781]; HELZ (IntAct/BioGRID) [PMID 28514442, 33961781]; KRBA1 (IntAct/BioGRID) [PMID 28514442, 33961781]; LPA (HPRD) [PMID 8864963]; PI3 (BIND/HPRD) [PMID 1627147, 8794736]; PRR14 (IntAct/BioGRID) [PMID 28514442]; PRRC2A (IntAct/BioGRID) [PMID 28514442]; SERPINA1 (HPRD) [PMID 6191979]; SERPINA3 (HPRD) [PMID 7759598]; SIPA1L2 (IntAct/BioGRID) [PMID 28514442, 33961781]; SMYD2 (IntAct/BioGRID) [PMID 28514442, 33961781]; TRIM37 (BioGRID) [PMID 33194618]; TUBB1 (IntAct/BioGRID) [PMID 28514442, 33961781]; USP54 (IntAct/BioGRID) [PMID 28514442, 33961781]; ZNF318 (IntAct/BioGRID) [PMID 28514442, 33961781].